GO term: interkinetic nuclear migration
Species: Bos taurus
Database: Gene Ontology annotations
Description: The movement of the nucleus of the ventricular zone cell between the apical and the basal zone surfaces. Mitosis occurs when the nucleus is near the apical surface, that is, the lumen of the ventricle.
Identifier: GO:0022027
Parent terms: is a nuclear migration; part of cell proliferation in forebrain
Aspect: biological process
Evidence codes: IEA electronic annotation

Genes annotated directly (1):
- PCM1 (pericentriolar material 1): involved in, IEA
